microRNA set: cytoophidium (GO:0097268)
Species: Homo sapiens
Database: miEAA, GO Annotations indirect mature

microRNAs (50):
- hsa-miR-181d-3p
- hsa-miR-615-3p
- hsa-miR-512-5p
- hsa-let-7d-5p
- hsa-miR-4742-5p
- hsa-miR-4433a-5p
- hsa-let-7a-5p
- hsa-miR-621
- hsa-miR-484
- hsa-let-7f-5p
- hsa-let-7b-5p
- hsa-miR-196a-5p
- hsa-let-7i-5p
- hsa-miR-523-3p
- hsa-miR-499b-5p
- hsa-miR-4703-3p
- hsa-miR-4695-5p
- hsa-let-7c-5p
- hsa-miR-192-5p
- hsa-miR-4494
- hsa-miR-106a-3p
- hsa-miR-2276-3p
- hsa-miR-1322
- hsa-miR-24-3p
- hsa-miR-1260b
- hsa-miR-1910-5p
- hsa-miR-320a-3p
- hsa-miR-4458
- hsa-miR-381-5p
- hsa-miR-1224-3p
- hsa-miR-137-3p
- hsa-let-7e-5p
- hsa-let-7g-5p
- hsa-miR-98-5p
- hsa-miR-186-5p
- hsa-miR-1260a
- hsa-miR-5571-3p
- hsa-miR-122-5p
- hsa-miR-510-5p
- hsa-miR-4772-3p
- hsa-miR-4742-3p
- hsa-miR-6892-5p
- hsa-miR-580-3p
- hsa-miR-4266
- hsa-miR-628-5p
- hsa-miR-4500
- hsa-miR-4737
- hsa-miR-4475
- hsa-miR-4779
- hsa-miR-196b-5p
